# phosphatidylinositol kinase activity

Organism: Candida dubliniensis CD36
Source: Gene Ontology annotations
Aspect: molecular function
Evidence codes: IEA electronic annotation

Catalysis of the reaction: ATP + a phosphatidylinositol = ADP + a phosphatidylinositol phosphate.

Genes annotated directly (2):
- MSS4 (1-phosphatidylinositol-4-phosphate 5-kinase): enables, IEA
- FAB1 (1-phosphatidylinositol-3-phosphate 5-kinase): enables, IEA

Identifier: GO:0052742
Synonyms: 1-phosphatidylinositol kinase activity
Parent terms: is a lipid kinase activity; is a phosphotransferase activity, alcohol group as acceptor
Child terms with annotated genes: 1-phosphatidylinositol-3-phosphate 4-kinase activity (1)
